Compound: PD181110
Species: Homo sapiens
Database: Probes & Drugs

Targets (5):
- PPO1: biochemical pActivity 5.29
- PPO2: biochemical pActivity 5.29
- PPO3: biochemical pActivity 5.29
- PPO4: biochemical pActivity 5.29
- PTGS2 (prostaglandin-endoperoxide synthase 2): cellular pActivity 5.72
